Organism: Mus musculus
Source: Gene Ontology annotations
Aspect: biological process
Evidence codes: IGI genetic interaction; IMP mutant phenotype; ISS sequence or structural similarity

Genes annotated directly (15):
- Aldh1a2 (aldehyde dehydrogenase family 1, subfamily A2): acts upstream of or within, IGI with Aldh1a3 PMID:17184764
- Aldh1a3 (aldehyde dehydrogenase family 1, subfamily A3): acts upstream of or within, IGI with Aldh1a2 PMID:17184764 | involved in, IMP PMID:14623956
- Cdk20 (cyclin dependent kinase 20): acts upstream of or within, IMP (occurs in embryo) PMID:28817564
- Fgf10 (fibroblast growth factor 10): acts upstream of or within, IMP PMID:15958512
- Fzd5 (frizzled class receptor 5): acts upstream of or within, IMP PMID:18791178
- Ift140 (intraflagellar transport 140): acts upstream of or within, IMP (occurs in embryo) PMID:23469164
- Ift54 (intraflagellar transport 54): acts upstream of or within, IMP (results in development of eye) PMID:21945076
- Nes (nestin): involved in, ISS
- Pitx2 (paired-like homeodomain transcription factor 2): acts upstream of or within, IMP (results in development of eye) PMID:10498698; IMP (results in development of eye) PMID:10572050
- Ppp1r13l (protein phosphatase 1, regulatory subunit 13 like): acts upstream of or within, IMP PMID:15661756
- Rara (retinoic acid receptor, alpha): acts upstream of or within, IGI with Rarg (results in development of eye) PMID:7607067
- Rarg (retinoic acid receptor, gamma): acts upstream of or within, IGI with Rara (results in development of eye) PMID:7607067
- Rdh10 (retinol dehydrogenase 10 (all-trans)): acts upstream of or within, IMP PMID:17473173
- Tulp3 (TUB like protein 3): acts upstream of or within, IMP PMID:19286674
- Wdr19 (WD repeat domain 19): acts upstream of or within, IMP PMID:22228095

Further genes annotated to more specific terms (26):
Aldh1a1, Arid1a, Bmp7, Cited2, Cryaa, Foxf2, Frs2, Hipk1, Hipk2, Ihh, Kdm2b, Lrp6, Pax2, Pax6, Phactr4, Prox1, Six3, Sox11, Sp1, Sp3, Stra6, Tbx2, Tfap2a, Th, Twist1,
Zeb1

GO term: embryonic camera-type eye development
The process occurring during the embryonic phase whose specific outcome is the progression of the eye over time, from its formation to the mature structure.
Identifier: GO:0031076
Synonyms: embryonic eye development
Parent terms: is a camera-type eye development; is a embryonic organ development
Child terms with annotated genes: embryonic camera-type eye morphogenesis (28)
